microRNA set: mir-138
Organism: Rattus norvegicus
Source: miEAA, miRBase Family precursor

microRNAs (2):
rno-mir-138-2, rno-mir-138-1
